GO term: regulation of oxidative phosphorylation
Species: Caenorhabditis elegans
Database: Gene Ontology annotations
Description: Any process that modulates the frequency, rate or extent of the chemical reactions and pathways resulting in the phosphorylation of ADP to ATP that accompanies the oxidation of a metabolite through the operation of the respiratory chain. Oxidation of compounds establishes a proton gradient across the membrane, providing the energy for ATP synthesis.
Identifier: GO:0002082
Synonyms: OXPHOS
Parent terms: is a regulation of aerobic respiration
Regulates: regulates oxidative phosphorylation
Child terms with annotated genes: negative regulation of oxidative phosphorylation (1)
Aspect: biological process
Evidence codes: IEA electronic annotation; IMP mutant phenotype

Genes annotated directly (2):
- phb-1 (Mitochondrial prohibitin complex protein 1): involved in, IMP PMID:12794069; IEA
- phb-2 (Mitochondrial prohibitin complex protein 2): involved in, IMP PMID:12794069; IEA

Further genes annotated to more specific terms (1):
- etfr-1 (LYR motif-containing protein 5)
